# transferase activity transferring acyl groups other than amino-acyl groups

Organism: Mus musculus
Source: miEAA, miRPathDB GO Molecular function mature

microRNAs (8):
- mmu-miR-207
- mmu-miR-3086-3p
- mmu-miR-337-3p
- mmu-miR-344-3p
- mmu-miR-344c-3p
- mmu-miR-5124a
- mmu-miR-540-5p
- mmu-miR-764-3p
